Organism: Homo sapiens
Source: Enrichr library Virus-Host PPI P-HIPSTer 2020
Set type: human proteins that interact, or are predicted to interact, with a virus or viral protein
Resource: http://phipster.org/

Genes (15):
ATM, GRB2, RB1, RBL1, RBL2, SFN, SRC, STAT1, STAT3, YWHAB, YWHAE, YWHAG, YWHAH, YWHAQ, YWHAZ

Gene list: Variola virus hypothetical protein (gene: I7R)
